Disease: Renal Cell Dysplasia
Species: Homo sapiens
Database: DisGeNET, all sources
UMLS: C0235831
Class: Disease or Syndrome

Score 0.3 or more (1):
EXOC3L2

Score 0.1 to 0.3 (58):
- GATA3 (GATA binding protein 3)
- EYA1 (EYA transcriptional coactivator and phosphatase 1)
- PAX2 (paired box 2)
- SALL1 (spalt like transcription factor 1)
- CEP55 (centrosomal protein 55)
- FKTN (fukutin)
- GLI3 (GLI family zinc finger 3)
- GNAO1 (G protein subunit alpha o1)
- ITGA6 (integrin subunit alpha 6)
- ITGB4 (integrin subunit beta 4)
- KCNA1 (potassium voltage-gated channel subfamily A member 1)
- NDUFB8 (NADH:ubiquinone oxidoreductase subunit B8)
- NDUFS2 (NADH:ubiquinone oxidoreductase core subunit S2)
- NEUROD2 (neuronal differentiation 2)
- PBX1 (PBX homeobox 1)
- PLEC (plectin)
- SCN2A (sodium voltage-gated channel alpha subunit 2)
- SIX1 (SIX homeobox 1)
- CDKL5 (cyclin dependent kinase like 5)
- STXBP1 (syntaxin binding protein 1)
- SURF1 (SURF1 cytochrome c oxidase assembly factor)
- TBX1 (T-box transcription factor 1)
- ZNF148 (zinc finger protein 148)
- USP9X (ubiquitin specific peptidase 9 X-linked)
- ITGA8 (integrin subunit alpha 8)
- CASK (calcium/calmodulin dependent serine protein kinase)
- TP63 (tumor protein p63)
- PIGQ (phosphatidylinositol glycan anchor biosynthesis class Q)
- TBX18 (T-box transcription factor 18)
- LARGE1 (LARGE xylosyl- and glucuronyltransferase 1)
- IFT140 (intraflagellar transport 140)
- KIAA0586 (KIAA0586)
- SCO2 (synthesis of cytochrome C oxidase 2)
- COQ7 (coenzyme Q7, hydroxylase)
- POMT1 (protein O-mannosyltransferase 1)
- SDCCAG8 (SHH signaling and ciliogenesis regulator SDCCAG8)
- PNKP (polynucleotide kinase 3'-phosphatase)
- PIGN (phosphatidylinositol glycan anchor biosynthesis class N)
- NDUFAF3 (NADH:ubiquinone oxidoreductase complex assembly factor 3)
- NPHP3 (nephrocystin 3)
- POMT2 (protein O-mannosyltransferase 2)
- PIGP (phosphatidylinositol glycan anchor biosynthesis class P)
- MBTPS2 (membrane bound transcription factor peptidase, site 2)
- RMND1 (required for meiotic nuclear division 1 homolog)
- PIEZO2 (piezo type mechanosensitive ion channel component 2)
- CPLANE1 (ciliogenesis and planar polarity effector complex subunit 1)
- FKRP (fukutin related protein)
- DYNC2H1 (dynein cytoplasmic 2 heavy chain 1)
- SLC25A22 (solute carrier family 25 member 22)
- CSPP1 (centrosome and spindle pole associated protein 1)
- GREB1L (GREB1 like retinoic acid receptor coactivator)
- BICC1 (BicC family RNA binding protein 1)
- TRIM8 (tripartite motif containing 8)
- PLVAP (plasmalemma vesicle associated protein)
- SHANK3 (SH3 and multiple ankyrin repeat domains 3)
- SIX5 (SIX homeobox 5)
- SIK1 (salt inducible kinase 1)
- ARX (aristaless related homeobox)

Score below 0.1, mostly text-mined (22):
BMP4, CTNNB1, JAG1, BMP7, DACH1, HGF, HPT, HSP90AA1, IFNG, LMX1B, MET, MMP7, CITED1, NOTCH2, RET, TCF21, KDM6A, FIBP, BNC2, CDCA8, QRSL1, UPF3B
